# positive regulation of apoptotic process (GO:0043065)

Organism: Drosophila melanogaster
Source: FlyEnrichr library GO Biological Process 2018
Set type: genes annotated to a Gene Ontology biological process

Genes (44):
- aos (argos)
- azot (ahuizotl)
- Coa8 (Cytochrome c oxidase assembly factor 8)
- CtsK1 (Cathepsin K1)
- CtsK2 (Cathepsin K2)
- CtsL1 (Cathepsin L1)
- CtsL2 (Cathepsin L2)
- CycE (Cyclin E)
- Cyt-c-d (Cytochrome c distal)
- Cyt-c-p (Cytochrome c proximal)
- Dark (Death-associated APAF1-related killer)
- Den1 (Deneddylase 1)
- Der-1 (Derlin-1)
- EcR (Ecdysone receptor)
- ex (expanded)
- ft (fat)
- fwe (flower)
- grim (grim)
- grnd (grindelwald)
- hid (head involution defective)
- hpo (hippo)
- hppy (happyhour)
- HtrA2 (HTRA2-related serine protease)
- IKKepsilon (I-kappaB kinase epsilon)
- kibra (kibra)
- Lerp (lysosomal enzyme receptor protein)
- Lkb1 (Lkb1 kinase)
- Mabi (Mabiki)
- Mer (Merlin)
- morgue (modifier of rpr and grim, ubiquitously expressed)
- N (Notch)
- PDCD-5 (Programmed Cell Death 5)
- pnut (peanut)
- Pten (Phosphatase and tensin homolog)
- rdx (roadkill)
- RpS3 (Ribosomal protein S3)
- sav (salvador)
- SCCRO3 (Squamous cell carcinoma-related oncogene 3)
- Septin1 (Septin 1)
- sigmar (salivary glands marred)
- TER94 (Transitional endoplasmic reticulum 94)
- Traf4 (TNF-receptor-associated factor 4)
- Tspo (Translocator protein)
- wts (warts)
